# rRNA 3'-end processing

Organism: Xenopus tropicalis
Source: Gene Ontology annotations
Aspect: biological process
Evidence codes: IBA biological aspect of ancestor

Any process involved in forming the mature 3' end of an rRNA molecule.

Genes annotated directly (3):
- rexo5 (RNA exonuclease 5): involved in, IBA
- wdr53 (WD repeat domain 53): involved in, IBA
- XB5934250 (uncharacterized XB5934250): involved in, IBA

Further genes annotated to more specific terms (10):
exosc3, exosc8, eri2, exosc10, exosc2, exosc9, exosc7, eri1, rps21, eri3

Identifier: GO:0031125
Synonyms: rRNA 3' end processing
Parent terms: is a rRNA processing; is a RNA 3'-end processing
Child terms with annotated genes: endonucleolytic cleavage to generate mature 3'-end of SSU-rRNA from (SSU-rRNA, 5.8S rRNA, LSU-rRNA) (1); exonucleolytic trimming to generate mature 3'-end of 5.8S rRNA from tricistronic rRNA transcript (SSU-rRNA, 5.8S rRNA, LSU-rRNA) (9)
